Organism: Mus musculus
Source: TFLink, small- and large-scale evidence

Targets (2):
- Pax6 (paired box 6)
- Pf4 (platelet factor 4)

Transcription factor: Pbx2 (pre B cell leukemia homeobox 2)
